# developmental and epileptic encephalopathy 26

Organism: Rattus norvegicus
Source: Alliance of Genome Resources disease annotations
Evidence codes: IEA electronic annotation

A developmental and epileptic encephalopathy characterized by onset in the first years of life of seizures, developmental delay, intellectual disability, poor speech, and behavioral abnormalities that has material basis in heterozygous mutation in the KCNB1 gene on chromosome 20q13.

Associated genes (1):
- Kcnb1 (potassium voltage-gated channel subfamily B member 1): implicated via orthology, IEA based on KCNB1 (Hsa)

Identifier: DOID:0080461
Synonyms: DEE26; early infantile epileptic encephalopathy 26; EIEE26; epileptic encephalopathy-26; KCNB1-related disorder
Parent terms: is a early infantile epileptic encephalopathy; is a autosomal dominant disease; is a developmental and epileptic encephalopathy
